# GNF-PF-2272

Organism: Homo sapiens
Source: Probes & Drugs

Targets (32):
- ABL1 (ABL proto-oncogene 1, non-receptor tyrosine kinase): biochemical pActivity 6.52
- ALDOA (aldolase, fructose-bisphosphate A): biochemical pActivity 5.4
- APAF1 (apoptotic peptidase activating factor 1): biochemical pActivity 7.43
- ATG4B (autophagy related 4B cysteine peptidase): biochemical pActivity 5.43
- BLM (BLM RecQ like helicase): biochemical pActivity 6.1
- DNAB: biochemical pActivity 7.04
- DYRK1A (dual specificity tyrosine phosphorylation regulated kinase 1A): biochemical pActivity 6.67
- FBXO3 (F-box protein 3): biochemical pActivity 5.35
- GALK1 (galactokinase 1): biochemical pActivity 5.72
- HSP90AB1 (heat shock protein 90 alpha family class B member 1): biochemical pActivity 6.31
- ISPE: biochemical pActivity 5.62
- KDM4A (lysine demethylase 4A): biochemical pActivity 5.75
- KDM4C (lysine demethylase 4C): biochemical pActivity 6.37
- L3MBTL1 (L3MBTL histone methyl-lysine binding protein 1): biochemical pActivity 6.95
- LMNA (lamin A/C): biochemical pActivity 5.7
- LPDC: biochemical pActivity 7.1
- MAP2K1 (mitogen-activated protein kinase kinase 1): biochemical pActivity 5.7
- MAPT (microtubule associated protein tau): biochemical pActivity 5.28
- MPI (mannose phosphate isomerase): biochemical pActivity 5.22
- NPSR1 (neuropeptide S receptor 1): biochemical pActivity 5.7
- POLB (DNA polymerase beta): biochemical pActivity 6.25
- RAD51 (RAD51 recombinase): biochemical pActivity 7.68
- RAF1 (Raf-1 proto-oncogene, serine/threonine kinase): biochemical pActivity 5.6
- REL1: biochemical pActivity 6.39
- RIN1 (Ras and Rab interactor 1): biochemical pActivity 6.52
- RORC (RAR related orphan receptor C): biochemical pActivity 5.35
- S1PR2 (sphingosine-1-phosphate receptor 2): biochemical pActivity 5.85; cellular pActivity 5.89
- SKA: biochemical pActivity 5.56
- SMAD3 (SMAD family member 3): biochemical pActivity 7.42
- TDP2 (tyrosyl-DNA phosphodiesterase 2): biochemical pActivity 5.94
- TGR: biochemical pActivity 4.8
- TP53 (tumor protein p53): biochemical pActivity 5.8
